brachyphalangia
Mus musculus, Mouse Genome Informatics, Mammalian Phenotype annotations of single-gene genotypes

abnormally short phalanges

Identifier: MP:0002543
Synonyms: short phalanges
Parent terms: is a decreased length of long bones; is a abnormal phalanx morphology

Genes whose perturbation gives this phenotype (23):
- Adamts17 (ADAM metallopeptidase with thrombospondin type 1 motif 17): Adamts17<tm1.2Taks>/Adamts17<tm1.2Taks> PMID:31201465
- Bmpr1b (bone morphogenetic protein receptor, type 1B): Bmpr1b<tm1Kml>/Bmpr1b<tm1Kml> PMID:10631182
- Evx2 (even-skipped homeobox 2): Evx2<tm1Ddu>/Evx2<tm1Ddu> PMID:8978698; Evx2/Hoxd13<tm5(Hoxd11/lacZ)Ddu>/Evx2/Hoxd13<tm5(Hoxd11/lacZ)Ddu> PMID:8674109
- Fbn1 (fibrillin 1): Fbn1<tm3.2Lysa>/Fbn1<tm3.2Lysa> PMID:22242013; Fbn1<tm3.2Lysa>/Fbn1<+> PMID:22242013
- Flnb (filamin, beta): Flnb<tm1Vshn>/Flnb<tm1Vshn> PMID:17510210
- Gas1 (growth arrest specific 1): Gas1<tm1Fan>/Gas1<tm1Fan> PMID:12399319
- Gdf5 (growth differentiation factor 5): Gdf5<brp>/Gdf5<brp> PMID:17085896; Gdf5<bp>/Gdf5<bp>; Gdf5<bp-J>/Gdf5<bp-J> PMID:10631182; 1 more
- Gli3 (GLI-Kruppel family member GLI3): Gli3<Xt-3H>/Gli3<+> PMID:6062373; Gli3<Xt-3H>/Gli3<Xt-3H>
- Hoxd (homeobox D cluster): Hoxd<tm17Ddu>/Hoxd<tm17Ddu> PMID:9659925
- Hoxd12 (homeobox D12): Hoxd12<tm1Mrc>/Hoxd12<tm1Mrc> PMID:8620844; Hoxd12<m1Hsj>/Hoxd12<m1Hsj> PMID:19108020
- Hoxd13 (homeobox D13): Hoxd13<tm1Ddu>/Hoxd13<tm1Ddu> PMID:8106170; Hoxd13<tm1Mrc>/Hoxd13<tm1Mrc> PMID:8620844; Evx2/Hoxd13<tm5(Hoxd11/lacZ)Ddu>/Evx2/Hoxd13<tm5(Hoxd11/lacZ)Ddu> PMID:8674109
- Ihh (Indian hedgehog): Ihh<tm1.1Dcha>/Ihh<tm1.1Dcha> PMID:19252479; Ihh<tm1.1Dcha>/Ihh<+> PMID:19252479
- Lmbr1 (limb region 1): Lmbr1<tm1Kng>/Lmbr1<tm1Kng> PMID:11606546
- Mir92-1 (microRNA 92-1): Mir92-1<tm1.1Sdim>/Mir92-1<tm1.1Sdim> PMID:24979655
- Mirc1: Mirc1<tm1.2Tyj>/Mirc1<tm1.2Tyj> PMID:21892160; Mirc1<tm1.2Tyj>/Mirc1<+> PMID:21892160; Mirc1<tm1.1Aven>/Mirc1<tm1.1Aven> PMID:26029871; 5 more
- Ps (polysyndactyly): Ps/Ps<+> PMID:4309830
- Ror2 (receptor tyrosine kinase-like orphan receptor 2): Ror2<tm1Anec>/Ror2<tm1Anec> PMID:18353862; Ror2<tm1Ymi>/Ror2<tm1Ymi> PMID:18353862
- Rspo2 (R-spondin 2): Rspo2<tm1Nuv>/Rspo2<tm1Nuv> PMID:17904116
- Sfn (stratifin): Sfn<Er>/Sfn<Er> PMID:479550
- Shh (sonic hedgehog signaling molecule): Shh<Dsh>/Shh<+> PMID:15841179
- Tal (talipes): Tal/Tal<+>; Tal/Tal
- Zbtb16 (zinc finger and BTB domain containing 16): Zbtb16<lu>/Zbtb16<lu>
- Zeb1 (zinc finger E-box binding homeobox 1): Zeb1<tm2Yhi>/Zeb1<tm2Yhi> PMID:9389660
